Organism: Homo sapiens
Source: Harmonizome dataset HMDB Metabolites of Enzymes
Set type: metabolite
Association: protein-metabolite associations by manual literature curation
Measurement: association by literature curation

Genes (34):
PNPLA4, SLC27A1, APOA4, APOE, MOGAT1, MOGAT2, LIPF, LIPA, CPT1B, DGAT1, MTTP, CPT1A, PLB1, CPT2, CEL, APOB, LPL, CD36, LIPG, CES1, APOA5, DGAT2, LIPE, APOC3, APOA1,
PNLIPRP1, CETP, PNPLA3, MOGAT3, MGLL, LIPC, P4HB, PNLIPRP2, PNLIP

Gene list: TG(20:3(5Z,8Z,11Z)/14:0/20:3n6)
Link: http://www.hmdb.ca/metabolites/HMDB50875
